Organism: Homo sapiens
Source: DoRothEA, low-confidence levels D and E
Confidence scale: A (highest, curated) to E (lowest, predicted from motifs or co-expression)

Confidence E, positive mode of regulation (229):
ACER2, ADRB2, AKR1A1, AKT3, AMPD2, ANGPTL4, ANKRD40, ANO6, APBB2, APEH, ARFRP1, ARHGAP24, ARHGAP29, ARHGAP31, ARL2BP, ARPP19, ARRDC4, ATOX1, ATXN1L, AVPR1A, BMPR1A, BMPR2, BOD1L1, BTG2, CAT,
CAV1, CAVIN2, CCDC50, CCDC59, CCNY, CD302, CDV3, CEP68, CFL2, CHD1, CHMP1B, CHURC1, CLBA1, CNBP, CNPY2, COASY, COL1A2, COL27A1, COQ10B, CPNE8, CPT1A, CRIM1, CSDE1, CSKMT, CSRNP1,
CTSO, DAAM2, DAZAP2, DCBLD2, DDX3X, DDX59, DENND4C, DIXDC1, DLC1, DNAJB9, DPM2, DUS2, EGFR, EIF1, EIF3L, EIF4EBP2, EP300, EPAS1, ETS1, ETS2, FAM20B, FBXL3, FBXL5, FEM1C, FHL1,
FKBP11, FKBP2, FNIP2, FOXJ2, FOXN3, FTO, FYTTD1, G3BP2, GARRE1, GCAT, GINM1, GMPPA, GMPPB, GNAI1, GPR146, GSS, GYS1, HBP1, HERPUD2, HGH1, HIPK3, HMGN4, ICE1, IL6ST, ING3,
INS, ISCA1, ITPA, JAK1, JMJD4, JMY, KBTBD2, KIAA1143, KLF10, KLF3, KLF4, LATS2, LEPROT, LRCH1, MAMDC2, MAOB, MAP2K2, MAP7D3, MAPK1IP1L, MARF1, MBNL2, MCMBP, MED13L, MIGA2, MLYCD,
MMADHC, MMGT1, MOAP1, MORF4L1, MVD, MYC, NAF1, NAT9, NCKAP1, NDUFA11, NECTIN3, NR1D2, NUBP2, NUDT16L1, NUDT22, NUP153, OTUD1, PARD3B, PCGF5, PCGF6, PCYOX1, PDE3A, PDK4, PDX1, PHF20,
PHKG2, PHLDB2, PHPT1, PKD2, PKM, PNPO, POLR1F, POLR2H, PPM1A, PPM1L, PPP6R2, PRXL2C, PTPA, PTPRG, PTPRM, QPCTL, RAI2, RAPGEF2, RASSF8, RB1CC1, RBP7, RECK, REV3L, RNF13, RNF139,
RNF38, ROCK1, RRN3, RYBP, SASH1, SAV1, SBF2, SCAF8, SDE2, SERINC1, SERINC3, SFXN2, SGSM3, SIN3A, SIRT1, SLC16A12, SLC33A2, SLC38A12, SLC71A1, SMAD1, SMAD7, SNRK, SPARCL1, SPART, STAG1,
TACC1, TAPBP, TCF4, TEAD1, TGFBR2, TGFBR3, THBD, TMEM208, TMEM214, TMEM47, TMOD1, TMTC1, TOR1AIP1, TRAPPC14, TXNIP, UBA2, ULK2, UQCC2, UVRAG, VAMP3, VPS9D1, WBP11, WDFY3, ZBED1, ZBTB2,
ZBTB21, ZDHHC16, ZMYND11, ZRANB1

Transcription factor: KLF11 (KLF transcription factor 11)
